Organism: Homo sapiens
Source: GeneSigDB
Tissue: Immune
Study organism: Human
Platform: affy_U133Plus2
Source paper: PMID 20220088, SuppTable21

Genes (121):
AC009133.2, AC017002.1, AC017002.2, ADM, ADPRM, AMIGO1, ANKRD36BP2, APBA2, ARHGAP18, BASP1, BCAT1, C2orf68, CACHD1, CADM1, CCL3L1, CCR1, CCR5, CD1A, CD58, CD74, CLEC7A, CORO1C, CSF2RB, CST3, CSTA,
CTLA4, CTNNA1, CTSK, CXCL16, CXCL8, CXCR6, CYBB, DAB2, DACT1, DPPA4, DUSP4, EMP1, ENTPD1, FAM153A, FCER1A, FCER1G, FHIT, FOXP3, G0S2, GK, GOLIM4, GPNMB, GPRASP1, HAVCR2, HLA-DQA2,
HLA-DQB1, HLA-DRA, HLA-DRB1, HLA-DRB6, HSPA1A, HSPA1B, HSPA6, ICA1, ICA1L, IFI30, IGF1R, IL13RA1, IL1R1, IL1R2, IL1RN, IL33R, ITGA6, LAYN, LEF1, LINC02099, LYZ, MAF, MARCKS, MASP2, MDS2,
MIR147B, MIR21, MMP9, MOCS2, MPEG1, MPP7, NCF4, NPAS2, NRCAM, NT5E, PCSK5, PDGFA, PHLDA1, PLA2G7, PLAG1, PLAUR, PLXDC1, PRKCA, PTCH1, PTMS, RAB31, RETREG1, RIMKLB, RP11-558N14.1, RTN1,
SAMSN1, SATB1, SDC4, SLC8A1, SPP1, SRSF11, SUSD4, SVIL, TACSTD2, TCEA3, TIGIT, TMEM131L, TNFRSF9, TRABD2A, TRIB1, TSPAN13, TSPAN5, TXK, VDR, VSIG1, WHAMMP2

Signature: Immune_Allen10_162genes
SuppTable 2. LCH Lesion CD3 vs LCH Peripheral CD3 Array Results (L-CD3/P-CD3). Langerhans cell histiocytosis (LCH) is a rare disease characterized by heterogeneous lesions containing CD207+ Langerhans cells (LCs) and lymphocytes that can arise in almost any tissue and cause significant morbidity and mortality. After decades of research, the cause of LCH remains speculative. Results from this study support a model of LCH pathogenesis in which lesions do not arise from epidermal LCs but from accumulation of bone marrow-derived immature myeloid dendritic cells that recruit activated lymphocytes. 
